GO0008016 regulation of heart contraction
Mus musculus, miEAA, miRWalk GO mature

microRNAs (19):
- mmu-miR-758-3p
- mmu-miR-134-5p
- mmu-miR-26a-5p
- mmu-miR-451a
- mmu-miR-324-3p
- mmu-miR-30e-5p
- mmu-miR-149-5p
- mmu-miR-24-3p
- mmu-miR-181a-5p
- mmu-miR-9-5p
- mmu-miR-146a-5p
- mmu-miR-7b-5p
- mmu-miR-34b-5p
- mmu-miR-1a-3p
- mmu-miR-124-3p
- mmu-miR-425-5p
- mmu-miR-206-3p
- mmu-miR-340-5p
- mmu-miR-190a-5p
